# SW948 LARGE INTESTINE TenPx11

Organism: Homo sapiens
Source: Enrichr library CCLE Proteomics 2020
Set type: proteins with high abundance in a cell line or tissue by mass spectrometry
Resource: https://portals.broadinstitute.org/ccle

Genes (467):
A1CF, ABCB1, ABCB4, ABCC8, ABHD14B, ABR, ABRACL, ACAD8, ACO1, ACOT11, ACP1, ACSS1, ACTR1B, ACTR3B, ACY1, ADAP2, ADH1C, AGPAT5, AGR3, AKR7A3, ALAD, AMACR, AMD1, AMPH, ANKK1,
ANP32B, ANXA4, AOAH, APPL1, ARF6, ARFIP1, ARFIP2, ARHGAP26, ARHGEF1, ARHGEF10L, ARHGEF12, ARHGEF7, ARL5A, ARL6IP4, ARSD, ARSL, ASAP2, ASL, ASMTL, ATF7IP2, ATG16L1, ATG5, ATIC, ATP7B, AVL9,
BAALC, BACH2, BCAN, BCKDHA, BCL2L14, BCR, BHMT2, BIN1, BLOC1S1, BLOC1S3, BLOC1S4, BLOC1S5, BRD9, BRDT, BROX, C19orf33, C19orf44, C4orf33, C8orf82, CAB39, CADPS, CALM2, CALML4, CAMKMT, CAPN1,
CAPN5, CAPN7, CAPNS1, CARMIL1, CARNMT1, CARS2, CASP8, CCDC150, CDH17, CDK8, CDKN1B, CDX2, CEMIP, CEP20, CHDH, CLCN2, CLDN6, CLIC1, CMAS, CMBL, CMPK1, COG2, COG3, COQ8A, CRAT,
CRISP3, CRK, CRYBG2, CRYL1, CXXC4, D2HGDH, DAP, DAZAP2, DBI, DCTD, DCUN1D2, DCX, DDAH1, DDC, DENND2D, DGUOK, DIS3, DMAC2L, DMTN, DNHD1, DNPEP, DNPH1, DOK1, DPEP1, DPP4,
DTNBP1, ECHDC1, EFHD2, EIF1AX, EIF5A, EIPR1, EML4, ENGASE, ENTR1, EPHX2, EPS8L3, ERCC5, ERICH1, ESD, ESPNL, F13A1, F2, FABP1, FABP2, FADD, FAM151A, FAM91A1, FARSA, FARSB, FCGBP,
FERMT1, FGGY, FHIP1B, FIBP, FN3KRP, FNTA, FOXA2, FUCA1, FUT3, FXN, GAL3ST2, GALM, GFPT1, GGACT, GGCT, GIPC2, GLOD4, GNG4, GPA33, GPALPP1, GPX2, GPX3, GPX4, GRHPR, GSS,
GSTT1, GTF2F1, GTPBP6, HAAO, HABP4, HADH, HBD, HDAC8, HDDC3, HDGF, HDGFL2, HDHD3, HEBP2, HECA, HEPH, HIBADH, HMGB1, HNF4A, HNMT, HPDL, HSDL2, IAH1, IDH1, IFRD2, IFT172,
IFT22, IFT38, IFT46, IFT54, IFT74, IFT80, IL1R2, IMPDH1, IRAK4, ITFG2, KBTBD11, KHK, LANCL1, LCMT2, LFNG, LGALS4, LGALSL, LIMD1, LMO7, LRCH1, LRRC75A, LXN, LY75, LYZ, MAOA,
MAP2K3, MAP3K20, MAPK12, MAPK13, MBNL3, MEMO1, MEP1A, METRNL, MICAL2, MIGA2, MOB2, MOB3C, MOCS3, MPHOSPH9, MPST, MRPL49, MTIF3, MTMR14, MUC13, MUC2, MVB12B, MYH4, MYO15B, MYO5C, MYO7A,
MYO7B, MYO9A, MZT1, NAA20, NALCN, NANS, NAPRT, NAT1, NAXD, NCK2, NDUFB4, NEBL, NEK3, NIF3L1, NIT2, NKIRAS2, NKX2-1, NMRK1, NPNT, NT5C, NUB1, NUCKS1, NUDT4, OARD1, OMA1,
ONECUT2, OPLAH, ORC2, OSBP, OSBP2, OSBPL2, OTC, OTULINL, OXSR1, PABIR1, PAK1, PALD1, PAXX, PBLD, PCBP2, PCCA, PCCB, PCDHB16, PCIF1, PCOLCE2, PDCD6IP, PDE12, PDE2A, PDE6D, PEBP1,
PGAP1, PGGT1B, PGPEP1, PIK3C2B, PITPNA, PLCE1, PLEKHA6, PLS1, PLXNA4, PMM2, PNPLA2, PNPO, POC1B-GALNT4, PPA1, PPFIBP2, PPM1B, PPP1R1B, PPP1R7, PPP2R5A, PPP2R5B, PRAG1, PRDM10, PRDX5, PREP, PRKAR2A,
PRKCG, PRKG1, PRR15, PRR5, PRXL2B, PSAPL1, PSMB6, PSMD5, PSMG3, PTBP3, PTGES3, PTK6, PTPA, PTPDC1, PTPN23, PTRHD1, PUDP, PUS1, QNG1, QTRT2, RAB10, RABL6, RAD23B, RALB, RALGAPB,
RARRES1, RASA2, RBBP9, RBM18, RDH14, RHPN2, RIDA, RIMS2, RNASEH2B, RNF123, RNPEP, ROCK2, RPE, RPIA, RPP14, RPS29, RPS6KB2, RUBCNL, S100P, SBDS, SCLY, SCRN3, SELENBP1, SELENOH, SEMA3B,
SEMA3F, SEMA6B, SERPINB1, SERPINB6, SH3RF1, SH3YL1, SHH, SHPK, SI, SIRT5, SIX5, SLC10A7, SLC25A15, SLC25A23, SLC25A42, SLC66A3, SLC9D1, SLFN13, SLFN14, SMYD5, SNF8, SNX30, SNX4, SPON1, SPR,
STARD5, STAT6, STK24, STK38, STK38L, STK39, STRN, STXBP5L, SUCLG1, SUCLG2, TAX1BP3, TBC1D2B, TBC1D4, TDRD1, TES, THG1L, TJP2, TKFC, TMEM177, TMEM260, TOLLIP, TOR2A, TPD52L2, TPP2, TPT1,
TRAF2, TRMT11, TRMT44, TSC2, TSPAN8, TST, TTC38, TUBA4A, TUBB4B, TUBG2, TXN, UBAC1, UBE2F, UBE2N, UBE2NL, UBE2V1, UBQLN1, UBXN6, UCHL3, UFM1, UGT1A10, USH1C, USP40, VASP, VIL1,
VILL, VPS28, VPS50, VPS52, VWA2, VWA8, WARS2, WNK2, XPA, XPO4, XPO7, XYLB, ZKSCAN2, ZNF282, ZNF587, ZNF606, ZZEF1
